Category: Transcription factor: AP2
Species: Caenorhabditis elegans
Database: WormCat

Genes (4):
aptf-1 aptf-2 aptf-3 aptf-4
